Organism: Saccharomyces cerevisiae S288C
Source: Gene Ontology annotations
Aspect: molecular function
Evidence codes: IBA biological aspect of ancestor; IDA direct assay; IEA electronic annotation; RCA reviewed computational analysis

Genes annotated directly (1):
- TSC10: enables, IDA PMID:16431155; IDA PMID:35667415; IDA PMID:9804843; IEA; 2 more

GO term: 3-dehydrosphinganine reductase activity
Catalysis of the reaction: NADP+ + sphinganine = 3-dehydrosphinganine + H+ + NADPH.
Identifier: GO:0047560
Parent terms: is a oxidoreductase activity, acting on the CH-OH group of donors, NAD or NADP as acceptor
